Organism: Mus musculus
Source: Alliance of Genome Resources disease annotations
Further genes annotated only to more specific terms: 490
Evidence codes: IEA electronic annotation

Associated genes (17):
- Cux1 (cut-like homeobox 1): implicated via orthology, IEA based on ct (Dme)
- Cux2 (cut-like homeobox 2): implicated via orthology, IEA based on ct (Dme)
- Dll1 (delta like canonical Notch ligand 1): implicated via orthology, IEA based on Delta (Dme)
- Dll4 (delta like canonical Notch ligand 4): implicated via orthology, IEA based on Delta (Dme)
- Jak1 (Janus kinase 1): implicated via orthology, IEA based on hop (Dme)
- Jak2 (Janus kinase 2): implicated via orthology, IEA based on hop (Dme)
- Jak3 (Janus kinase 3): implicated via orthology, IEA based on hop (Dme)
- Pias1 (protein inhibitor of activated STAT 1): implicated via orthology, IEA based on Su(var)2-10 (Dme)
- Pias2 (protein inhibitor of activated STAT 2): implicated via orthology, IEA based on Su(var)2-10 (Dme)
- Pias3 (protein inhibitor of activated STAT 3): implicated via orthology, IEA based on Su(var)2-10 (Dme)
- Pias4 (protein inhibitor of activated STAT 4): implicated via orthology, IEA based on Su(var)2-10 (Dme)
- Sae1 (SUMO1 activating enzyme subunit 1): implicated via orthology, IEA based on Aos1 (Dme)
- Slc19a1 (solute carrier family 19 (folate transporter), member 1): implicated via orthology, IEA based on SLC19A1 (Hsa)
- Trp53 (transformation related protein 53): implicated via orthology, IEA based on TP53 (Hsa)
- Tyk2 (tyrosine kinase 2): implicated via orthology, IEA based on hop (Dme)
- Uba2 (ubiquitin-like modifier activating enzyme 2): implicated via orthology, IEA based on Uba2 (Dme)
- Ube2i (ubiquitin-conjugating enzyme E2I): implicated via orthology, IEA based on lwr (Dme)

Disease: hematologic cancer
An organ system cancer located in the hematological system that is characterized by uncontrolled cellular proliferation in blood, bone marrow and lymph nodes.
Identifier: DOID:2531
Synonyms: blood cancer; hematological malignancies; hematological malignancy; hematological tumors; hematologic malignancies; hematologic malignancy
Parent terms: is a organ system cancer; is a Hematologic Neoplasms
Child terms with annotated genes: lymphoma (320); leukemia (350); bone marrow cancer (250); central nervous system hematologic cancer (4); myeloid sarcoma (3)
